FOXD3 (Homo sapiens): relations recorded in MSigDB transcription factor motif sets

FOXD3 controls expression of ACACA; ADGRB3; AFF3; ANGPTL1; ANKRD11; ANKRD28; ARHGEF12; ARID4A; ATCAY; ATOH1; ATP2A2; BAMBI; BCL11B; BCL6; BNC2; BPIFA1; BRIP1; CACNB3; CALD1; CAST; CCDC117; CCN1; CDAN1; CELF4; CHCHD7.
FOXD3 controls expression of CHN2; CILK1; CITED2; CKAP4; CLDN8; CNTNAP4; COL13A1; CPNE1; CREB5; CRH; CRIM1; CSAD; CSNK1G3; CXADR; CYB561D1; CYP26B1; CYP2A7; DIXDC1; DMD; DNAJB7; DNTTIP1; DRD3; DTNA; E2F5; EGR2.
FOXD3 controls expression of EPHB1; ERRFI1; ETV5; EVX1; FABP4; FAM107B; FAM53B; FBXO11; FEZF2; FGF9; FGFR1OP2; FLOT1; FOXB1; FRMD4A; FST; FSTL1; FYN; GET4; GFI1B; GNAO1; GNAZ; GOLGA1; GPR3; GRB7; GRM3.
FOXD3 controls expression of GTF2IRD1; H2AX; HAND2; HAS2; HESX1; HEXIM1; HHEX; HHIP; HNF4A; HOXA10; HOXA11; HOXA3; HOXC6; HTN1; ID2; IER3; IKZF2; IKZF3; INTS13; IRS4; JUNB; KCNA4; KCNQ5; KCTD15; KDM3A.
FOXD3 controls expression of KLF12; KLHL1; KMT2E; KRT222; KTN1; LHX1; LHX9; LMO3; LMO4; LRRTM1; LRRTM3; MARCKS; MEF2C; MESP1; MSL3; MSTN; MYOCD; NCDN; NEO1; NEUROD2; NFIX; NOVA1; NR2F1; NR4A1; NR6A1.
FOXD3 controls expression of NRAS; NRP1; NRXN3; NTN1; NXF3; OTX2; PARP8; PAX8; PCDH17; PCYT1B; PIK3C2A; PLAG1; POGZ; POU3F3; PPP1CB; PPP1R3C; PRICKLE2; PRIMA1; PROC; PRR34; PTGR3; RABL6; RALGPS2; RBFOX1; RBP3.
FOXD3 controls expression of RFTN2; RNF128; RORA; RPS6KB1; RREB1; RTL9; RUNX1; RUNX1T1; SCG3; SCUBE3; SGK1; SIAH1; SLC10A7; SLC22A13; SLC39A8; SLC44A1; SLIT3; SLITRK2; SLITRK3; SMAD1; SNCAIP; SPMIP6; STAG2; STARD13; STOML2.
FOXD3 controls expression of SYT6; SYTL2; TACSTD2; TBL1XR1; TCF7L2; TFEC; TGFB2; THOC5; TLE4; TOB1; TSHZ2; TWIST1; TYRO3; UGT1A6; UTRN; VIS1; YWHAG; ZBTB37; ZEB2; ZHX2.
FOXD3 has its expression controlled by AHR; ARNT; ATF1; ATF2; ATF3; ATF4; CDX2; CEBPA; CREB1; CUX1; DBP; E4F1; ESRRA; FOXA1; FOXD1; FOXF2; FOXI1; FOXJ1; FOXL1; FOXO3; FOXO4; FOXQ1; GATA4; HNF1A; JUN.
FOXD3 has its expression controlled by LEF1; MAX; MYC; NKX2-1; NR1H3; NR1H4; PAX3; POU1F1; REPIN1; RFX1; RXRB; TFAP4; TFDP1; TLX2; VDR; ZBTB14; ZEB1; ZNF384.